TFIIIC-class transcription factor complex binding
Bos taurus, Gene Ontology annotations

Binding to a general RNA polymerase III transcription factor belonging to the TFIIC complex, one of the factors involved in formation of the preinitiation complex (PIC) by RNA polymerase III.

Identifier: GO:0001156
Synonyms: TFIIIC-class transcription factor binding
Parent terms: is a RNA polymerase III general transcription initiation factor binding
Aspect: molecular function
Evidence codes: IEA electronic annotation

Genes annotated directly (1):
- MTOR (mechanistic target of rapamycin kinase): enables, IEA
